TRAIL binding (GO:0045569)
Mus musculus, miEAA, GO Annotations indirect mature

microRNAs (39):
mmu-miR-1946a, mmu-miR-1249-3p, mmu-miR-187-3p, mmu-miR-709, mmu-miR-546, mmu-miR-1199-5p, mmu-miR-290a-5p, mmu-miR-339-5p, mmu-miR-669j, mmu-miR-292a-5p, mmu-miR-338-5p, mmu-miR-466q, mmu-miR-466n-3p, mmu-miR-466o-3p, mmu-miR-298-5p, mmu-miR-10a-5p, mmu-miR-132-3p, mmu-miR-1195, mmu-miR-3089-5p, mmu-miR-1251-5p, mmu-miR-125a-3p, mmu-miR-669i, mmu-miR-3106-5p, mmu-miR-706, mmu-miR-212-3p,
mmu-miR-363-5p, mmu-miR-362-3p, mmu-miR-3109-3p, mmu-miR-10b-5p, mmu-miR-1946b, mmu-miR-377-3p, mmu-miR-448-3p, mmu-miR-3471, mmu-miR-329-3p, mmu-miR-3076-5p, mmu-miR-22-3p, mmu-miR-466m-3p, mmu-miR-1194, mmu-miR-24-3p
